Relations of Homo sapiens CACNG3 in MSigDB transcription factor motif sets, through Pathway Commons

CACNG3 has its expression controlled by AHR; FOXO4; GFI1; MEIS1; MYOG; PAX5; REL; RELA; SMAD4; SP1; STAT4; STAT6; ZIC1; ZNF384.